Organism: Macaca mulatta
Source: Gene Ontology annotations
Aspect: biological process
Evidence codes: IBA biological aspect of ancestor; IEA electronic annotation

Genes annotated directly (4):
- KIF5B (kinesin family member 5B): involved in, IEA
- KIF5C (kinesin family member 5C): involved in, IEA
- NHERF1 (NHERF family PDZ scaffold protein 1): involved in, IEA
- SYNE2: involved in, IEA; IBA

Genes annotated directly: involved in, IBA (11):
CLMN, DCTN1, DYNC1H1, LMNA, LMNB1, LMNB2, SYNE1, SYNE3, TACC1, TACC2, TACC3

Further genes annotated to more specific terms (8):
- ACTR1A (actin related protein 1A)
- ACTR1B (actin related protein 1B)
- DCTN2 (dynactin subunit 2)
- HOOK3 (hook microtubule tethering protein 3)
- PCM1 (pericentriolar material 1)
- SUN1 (Sad1 and UNC84 domain containing 1)
- SUN2 (Sad1 and UNC84 domain containing 2)
- TMEM201 (transmembrane protein 201)

GO term: nuclear migration
The directed movement of the nucleus to a specific location within a cell.
Identifier: GO:0007097
Synonyms: establishment of position of nucleus; nuclear movement; nuclear positioning; nucleus migration; nucleus positioning; positioning of nucleus
Parent terms: is a intracellular transport; is a nucleus localization; is a establishment of organelle localization
Child terms with annotated genes: interkinetic nuclear migration (2); nuclear migration along microtubule (6); nuclear migration along microfilament (1)
